xenobiotic catabolic process
Homo sapiens, Harmonizome dataset GO Biological Process Annotations 2015

The chemical reactions and pathways resulting in the breakdown of a xenobiotic compound, a compound foreign to living organisms. Used of chemical compounds, e.g. a xenobiotic chemical, such as a pesticide. (Gene Ontology, GO_0042178)

Link: http://amigo.geneontology.org/amigo/term/GO:0042178
Set type: biological process

Genes (10):
GSTM2 GSTM3 GSTM4 GSTO1 CYP1A1 CRYZ ACSL1 GSTM1 PON3 UGT1A1
